# deutocerebrum

Organism: Homo sapiens
Source: Harmonizome dataset TISSUES Text-mining Tissue Protein Expression Evidence Scores
Set type: tissue
Association: protein-tissue associations from automated text-mining of biomedical literature
Measurement: association by text-mining

The median lobes of the brain of an insect. (BRENDA Tissue and Enzyme Source Ontology, BTO_0003867)

Genes (360):
SYP, MARCHF7, PVALB, CALB1, ACHE, MAPT, CHAT, NPS, CALB2, LGALS4, PRNP, TH, GAD2, TAC1, MAP2, PPP1R12A, TECTA, GRIA1, CA4, GFAP, SLC17A6, HTT, NTS, SLC17A7, PHF1,
APP, PSEN1, ENO2, CCK, DECR1, RICTOR, TNR, SST, GAD1, GRIA4, NPY, APOE, BCHE, SYN1, GRIK1, MAP4, GRM1, BCS1L, AQP4, GAP43, SLC32A1, TOR1B, PPY, RELN, SLC6A1,
SLC1A2, DSCAM, SCGN, GRM5, SNCAIP, NGF, NCAN, LEO1, LSAMP, SDF4, NCAM1, BCAN, GLUL, GRM2, YWHAQ, TIMELESS, CDH2, BDNF, PTPRZ1, GRIN1, GRIN2A, RD3, FAIM2, CALCA, CAPN7,
CASP6, ALB, CDH4, BSN, NGFR, TMCC2, SERPINA2, CA1, ABAT, RBFOX3, UBQLN1, PDYN, SLC2A8, DBN1, RAB3A, SV2A, CHRNA4, GAST, DRP2, GLS, CA13, B3GAT1, ARFGAP2, TOR1A, BOD1,
OR6Y1, SLC16A7, MBP, DBH, EPHB3, ACP3, RCAN3, PREPL, DMWD, KIRREL3, EPHA4, SOD2, ALPP, CAMK2G, GLS2, BRSK2, CHGA, CRH, HSD11B2, TTBK1, XPO6, PPP1R1B, MGRN1, DNAJC5, SNTG2,
MYCN, IGSF8, NRCAM, APOD, NDUFB11, UNC13C, CDH8, KSR2, PPP1R9B, GAL, TUBA1A, TANC1, GNG2, SLC1A3, AIF1, ENTPD5, ANKS1B, SLC2A1, CMC2, DPYSL2, SLC30A3, MNS1, TAP1, TMEM106B, SLC17A8,
GABBR1, NTF3, CNR1, TARDBP, ICAM5, GPHN, ATRN, POMC, PTPA, ST8SIA4, CCT3, NOS1, KCTD12, CPLX2, ULK2, ANAPC4, ROBO3, CAPN15, DPYSL3, CRYAB, GSAP, GNRH1, PLA2G4C, DMD, NOTCH1,
NT5E, GDNF, LMTK2, ELSPBP1, DNAH8, FTL, CDH15, GRIN2B, DPYSL5, CLSTN1, RYK, MGAT4C, EWSR1, VCAN, GABRB2, MAG, AGO1, SDC2, CLU, MAP1LC3A, PHYH, SLC6A17, CDH6, SEPTIN5, GJA1,
SLC2A12, SPG7, PNMT, KALRN, CASP3, OPRM1, DNASE2, KCNC1, CDH11, FTH1, CDH10, ADRA2A, TAOK1, SNCB, SEMA3A, EPHB2, IFNA8, SNAP25, FBXO44, UBB, CST3, GCNT4, CD99, EPHA3, ARHGEF6,
SLC18A3, PENK, KCNJ10, SNTB2, CSPG5, PDE10A, KCNQ3, PSEN2, NLRP12, SCN10A, ROBO2, SLC1A6, SLC25A19, VIP, PICK1, FLNB, NPTN, NTNG2, MNX1, SLC1A1, EMX1, SNAP23, ACTL6A, FOS, CNTN2,
GFRA1, ATG4B, EPS15, HPCAL1, GJD2, ITPR3, MGLL, GPM6A, RHO, FKTN, PRG2, CEND1, ALPG, ALPL, S100B, TNC, YKT6, MAPK8IP1, APBB1, PSME1, MEA1, CELF4, NTF4, GRIK4, CHMP2B,
MAP1B, CA2, DAOA, PNMA2, RTN3, CLEC2B, GCNT1, ADCY2, FGF2, UTS2, GCNT2, CLOCK, TRPC1, SUCLG2, FLOT1, CALY, SESN2, ITPR1, FN1, CALM3, CALM2, CALM1, BSX, NPAT, GPR50,
FRY, BAALC, AMPH, GNAQ, CDK5, CYP46A1, NEFH, SYNPR, LAMA1, TRPC5, MGAM, DPP10, SRM, DLG1, INS, IDH1, DGAT2L6, ATXN2, PINK1, TDO2, SIM2, DYNLL1, GYG1, TRPA1, ELN,
ULK1, DGCR8, SLC29A2, LIMK1, CAV2, PRDM1, DROSHA, CRYGD, WAPL, PAM, MYO5A, CD27, CASK, PRODH, NUMB, SLC5A7, GNLY, OSTC, SYT1, L1CAM, MUC5B, HDAC3, CAV3, CYCS, AGO2,
HDAC2, KMT2A, SMARCA2, KAT5, GUCY2C, NPR1, DICER1, GALP, MX1, MECOM
